Gene set: MP_INCREASED_MITOCHONDRIAL_SIZE
Species: Mus musculus
Database: MSigDB 2026.2.Mm, Mammalian Phenotype Ontology
Description: increased size of the cellular organelles responsible for energy production
Exact source: MP:0011630

Members (54):
- Rnaseh1 (ribonuclease H1)
- Cd44 (CD44 antigen)
- Htra2 (HtrA serine peptidase 2)
- 1600014C10Rik (RIKEN cDNA 1600014C10 gene)
- Clpp (caseinolytic mitochondrial matrix peptidase proteolytic subunit)
- Polg (polymerase (DNA directed), gamma)
- Them5 (thioesterase superfamily member 5)
- Cacna1s (calcium channel, voltage-dependent, L type, alpha 1S subunit)
- Gpx4 (glutathione peroxidase 4)
- Wdr81 (WD repeat domain 81)
- Orai1 (ORAI calcium release-activated calcium modulator 1)
- Epg5 (ectopic P-granules 5 autophagy tethering factor)
- Hat1 (histone aminotransferase 1)
- Dhtkd1 (dehydrogenase E1 and transketolase domain containing 1)
- Ncoa3 (nuclear receptor coactivator 3)
- Aass (aminoadipate-semialdehyde synthase)
- Lrrk2 (leucine-rich repeat kinase 2)
- Mterf2 (mitochondrial transcription termination factor 2)
- Lancl1 (LanC (bacterial lantibiotic synthetase component C)-like 1)
- Slc25a48 (solute carrier family 25, member 48)
- Gfer (growth factor, augmenter of liver regeneration)
- Des (desmin)
- Cbl (Cbl proto-oncogene)
- Pex1 (peroxisomal biogenesis factor 1)
- Afg3l2 (AFG3-like AAA ATPase 2)
- Tfam (transcription factor A, mitochondrial)
- Oma1 (OMA1 zinc metallopeptidase)
- Gdap1 (ganglioside-induced differentiation-associated-protein 1)
- Mff (mitochondrial fission factor)
- Opa1 (OPA1, mitochondrial dynamin like GTPase)
- Cisd2 (CDGSH iron sulfur domain 2)
- Bcs1l (BCS1 homolog, ubiquinol-cytochrome c reductase complex chaperone)
- Mpv17 (MpV17 mitochondrial inner membrane protein)
- Chdh (choline dehydrogenase)
- Gt(ROSA)26Sor (gene trap ROSA 26, Philippe Soriano)
- Tmem135 (transmembrane protein 135)
- Rangrf (RAN guanine nucleotide release factor)
- Dnm1l (dynamin 1-like)
- Dguok (deoxyguanosine kinase)
- Ctns (cystinosis, nephropathic)
- Pla2g3 (phospholipase A2, group III)
- Stim1 (stromal interaction molecule 1)
- Muc2 (mucin 2)
- Cmtm3 (CKLF-like MARVEL transmembrane domain containing 3)
- Dnm2 (dynamin 2)
- Sod1 (superoxide dismutase 1, soluble)
- Erp44 (endoplasmic reticulum protein 44)
- Slc8a1 (solute carrier family 8 (sodium/calcium exchanger), member 1)
- Cdk5rap1 (CDK5 regulatory subunit associated protein 1)
- Hacd2 (3-hydroxyacyl-CoA dehydratase 2)
- Mtfmt (mitochondrial methionyl-tRNA formyltransferase)
- Lrrc46 (leucine rich repeat containing 46)
- Hoxa11os (homeobox A11, opposite strand)
- Atpaf1 (ATP synthase mitochondrial F1 complex assembly factor 1)
